microRNA set: GO0035413 positive regulation of catenin import into nucleus
Species: Homo sapiens
Database: miEAA, miRWalk GO mature

microRNAs (38):
- hsa-let-7a-5p
- hsa-miR-1-3p
- hsa-miR-100-5p
- hsa-miR-103a-3p
- hsa-miR-106b-5p
- hsa-miR-10a-5p
- hsa-miR-1180-3p
- hsa-miR-124-3p
- hsa-miR-128-3p
- hsa-miR-132-3p
- hsa-miR-133a-3p
- hsa-miR-133b
- hsa-miR-145-5p
- hsa-miR-146a-5p
- hsa-miR-155-5p
- hsa-miR-15a-5p
- hsa-miR-15b-5p
- hsa-miR-16-5p
- hsa-miR-17-5p
- hsa-miR-181a-5p
- hsa-miR-18a-5p
- hsa-miR-193b-3p
- hsa-miR-200a-3p
- hsa-miR-20b-5p
- hsa-miR-21-5p
- hsa-miR-218-5p
- hsa-miR-27a-3p
- hsa-miR-29a-3p
- hsa-miR-301b-3p
- hsa-miR-30a-5p
- hsa-miR-331-3p
- hsa-miR-335-5p
- hsa-miR-374b-5p
- hsa-miR-484
- hsa-miR-542-5p
- hsa-miR-7-5p
- hsa-miR-760
- hsa-miR-93-5p
